Relations of Homo sapiens RBM15 in curated interaction databases, through Pathway Commons

RBM15 interacts with ABI1 (IntAct/BioGRID) [PMID 32296183]; ACE2 (BioGRID) [PMID 36057605]; ACTB (BioGRID) [PMID 21670154, 34079125, 35271311]; ACTC1 (BioGRID) [PMID 30890647]; ACTG1 (BioGRID) [PMID 35271311]; AHNAK (IntAct/BioGRID) [PMID 30021884]; ALYREF (BioGRID) [PMID 15998806, 19586903]; ANLN (BioGRID) [PMID 31586073]; ANO7 (BioGRID) [PMID 32176628]; APEX1 (BioGRID) [PMID 28986522]; ARHGAP36 (BioGRID) [PMID 32203420]; AXL (IntAct/BioGRID) [PMID 35384245]; BAG2 (BioGRID) [PMID 33961781]; BCL7A (BioGRID) [PMID 28514442, 33961781]; BIRC3 (BioGRID) [PMID 30948266]; BRD4 (BioGRID) [PMID 31239290, 32416067]; CALCOCO2 (IntAct/BioGRID) [PMID 25416956]; CCNF (BioGRID) [PMID 33729478]; CEP170 (IntAct) [PMID 35709258]; CEP170P1 (IntAct/BioGRID) [PMID 26496610]; CEP19 (BioGRID) [PMID 26638075]; CEP44 (IntAct/BioGRID) [PMID 25416956]; CEP63 (BioGRID) [PMID 26638075]; CFTR (IntAct) [PMID 36012204]; CHD3 (BioGRID) [PMID 28977666].
RBM15 interacts with CHD4 (BioGRID) [PMID 28977666]; CIT (BioGRID) [PMID 31586073]; CLEC4D (BioGRID) [PMID 34709727]; CLK1 (BioGRID) [PMID 26167880]; CLK3 (BioGRID) [PMID 33961781]; CNOT4 (BioGRID) [PMID 26575292]; COIL (BioGRID) [PMID 34079125]; CPSF6 (BioGRID) [PMID 35271311]; CTSB (BioGRID) [PMID 34709727]; CTSL (BioGRID) [PMID 34709727]; CTTN (BioGRID) [PMID 34133714]; CUL4B (BioGRID) [PMID 30945288]; CUL7 (BioGRID) [PMID 24711643, 31343991]; DDRGK1 (BioGRID) [PMID 32807901]; DDX17 (IntAct/BioGRID) [PMID 25416956, 34133714]; DDX23 (BioGRID) [PMID 34079125]; DDX39B (BioGRID) [PMID 27684187, 35271311]; DDX41 (IntAct) [PMID 25920683]; DEPDC1B (BioGRID) [PMID 32203420]; DHX15 (BioGRID) [PMID 26344197]; DHX40 (BioGRID) [PMID 34079125]; DHX8 (BioGRID) [PMID 34079125]; DIDO1 (BioGRID) [PMID 26344197]; DNMT1 (BioGRID) [PMID 25854163]; DOT1L (BioGRID) [PMID 35850772].
RBM15 interacts with DPP4 (BioGRID) [PMID 34709727]; E2F4 (BioGRID) [PMID 35253629]; EED (BioGRID) [PMID 24457600]; ELAVL1 (BioGRID) [PMID 19322201]; EP300 (BioGRID) [PMID 26476216, 33742100]; FANCD2 (BioGRID) [PMID 31180492]; FGD1 (BioGRID) [PMID 32203420]; FGD2 (BioGRID) [PMID 32203420]; FGFBP1 (BioGRID) [PMID 33961781]; FGFR3 (IntAct/BioGRID) [PMID 35384245]; FHL2 (BioGRID) [PMID 33961781]; FUBP1 (BioGRID) [PMID 31553912]; FUNDC2 (BioGRID) [PMID 30021884]; FURIN (BioGRID) [PMID 34709727]; FZR1 (BioGRID) [PMID 33306668]; GSK3B (BioGRID) [PMID 21965288]; H4C1 (BioGRID) [PMID 30804502]; H4C11 (BioGRID) [PMID 30804502]; H4C12 (BioGRID) [PMID 30804502]; H4C13 (BioGRID) [PMID 30804502]; H4C14 (BioGRID) [PMID 30804502]; H4C15 (BioGRID) [PMID 30804502]; H4C16 (BioGRID) [PMID 30804502]; H4C2 (BioGRID) [PMID 30804502]; H4C3 (BioGRID) [PMID 30804502].
RBM15 interacts with H4C4 (BioGRID) [PMID 30804502]; H4C5 (BioGRID) [PMID 30804502]; H4C6 (BioGRID) [PMID 30804502]; H4C8 (BioGRID) [PMID 30804502]; H4C9 (BioGRID) [PMID 30804502]; HDAC1 (BioGRID) [PMID 34709266]; HDAC3 (BioGRID) [PMID 18667423]; HDLBP (BioGRID) [PMID 36244648]; HEATR6 (BioGRID) [PMID 26344197]; HNF4A (BIND) [PMID 14988562]; HNRNPA1 (BioGRID) [PMID 34079125]; HSPA1A (BioGRID) [PMID 33961781]; HSPA1B (BioGRID) [PMID 33961781]; HSPA2 (BioGRID) [PMID 33961781]; HSPA7 (BioGRID) [PMID 33961781]; IFI16 (BioGRID) [PMID 25693804]; KBTBD4 (BioGRID) [PMID 33417871]; KDF1 (BioGRID) [PMID 32239614]; KDM1A (BioGRID) [PMID 34709266]; KDM3A (BioGRID) [PMID 17991879]; KDR (IntAct/BioGRID) [PMID 35384245]; KHDRBS1 (BioGRID) [PMID 26344197]; KIAA0753 (BioGRID) [PMID 26638075]; KIF14 (BioGRID) [PMID 31586073]; KLHL20 (BioGRID) [PMID 33961781].
RBM15 interacts with KRT31 (BioGRID) [PMID 34133714]; LATS2 (BioGRID) [PMID 24255178]; LCA5 (BioGRID) [PMID 26638075]; LIN28A (IntAct) [PMID 34816099]; LZTS2 (IntAct/BioGRID) [PMID 25416956]; MAP1LC3A (IntAct/BioGRID) [PMID 20562859, 35044719]; MAP1LC3B (BioGRID) [PMID 35044719]; MAPK1 (BioGRID) [PMID 31980649]; MAPK8 (IntAct/BioGRID) [PMID 21900206]; MECOM (BioGRID) [PMID 30462309]; MED23 (IntAct/BioGRID) [PMID 25281560]; MEN1 (BioGRID) [PMID 35850772]; MERTK (IntAct/BioGRID) [PMID 35384245]; METTL3 (IntAct/BioGRID) [PMID 29507755]; MRTFB (BioGRID) [PMID 14565952]; MUC20 (IntAct/BioGRID) [PMID 28514442, 33961781]; MVP (BioGRID) [PMID 24722188]; MYC (IntAct/BioGRID) [PMID 26496610, 29467282, 35013218, 36424410]; MYCN (BioGRID) [PMID 35013218]; MYOCD (BioGRID) [PMID 14970199]; NAV2 (IntAct/BioGRID) [PMID 25416956, 31515488]; NCBP1 (IntAct) [PMID 32960270]; NCBP3 (IntAct) [PMID 32960270]; NCKIPSD (IntAct/BioGRID) [PMID 28514442, 33961781]; NCOA3 (BioGRID) [PMID 17360478].
RBM15 interacts with NR2C2 (BioGRID) [PMID 30463901]; NT5DC3 (BioGRID) [PMID 35831314]; NTRK1 (BioGRID) [PMID 25921289]; NUP43 (BioGRID) [PMID 37689310]; NUPR1 (BioGRID) [PMID 32780723]; NXF1 (BioGRID) [PMID 17001072, 19586903, 22658674]; OBSL1 (BioGRID) [PMID 24711643]; PDS5A (BioGRID) [PMID 31010829]; PEX14 (BioGRID) [PMID 34079125]; PEX3 (BioGRID) [PMID 34079125]; PFKFB2 (IntAct/BioGRID) [PMID 26496610]; PFN1 (BioGRID) [PMID 34079125]; PHF21A (BioGRID) [PMID 34709266]; PHLPP1 (IntAct/BioGRID) [PMID 19615732, 27880917]; PINK1 (BioGRID) [PMID 31300519]; PLEKHA4 (BioGRID) [PMID 31091453]; PMEL (IntAct/BioGRID) [PMID 28514442, 33961781]; PPP1CC (BioGRID) [PMID 30344098]; PRC1 (BioGRID) [PMID 31586073]; PRKN (BioGRID) [PMID 35509820]; PRMT1 (BioGRID) [PMID 26575292, 34728620]; PRPF6 (IntAct) [PMID 35709258]; RAC1 (BioGRID) [PMID 31871319]; RAC2 (BioGRID) [PMID 31871319]; RAD18 (BioGRID) [PMID 31076518].
RBM15 interacts with RAF1 (BioGRID) [PMID 36244648]; RBM15B (IntAct/BioGRID) [PMID 19586903, 28514442, 33961781]; RC3H1 (BioGRID) [PMID 30209976]; RC3H2 (BioGRID) [PMID 30209976]; RCOR1 (BioGRID) [PMID 34709266]; RELA (BioGRID) [PMID 37199168]; RHOA (BioGRID) [PMID 31871319]; RHOJ (BioGRID) [PMID 31871319]; RIGI (BioGRID) [PMID 32513696]; RNF40 (BioGRID) [PMID 35271311]; RPA1 (BioGRID) [PMID 24332808]; RPA2 (BioGRID) [PMID 24332808]; RPA3 (BioGRID) [PMID 24332808]; RPGRIP1 (BioGRID) [PMID 26638075]; RPGRIP1L (IntAct/BioGRID) [PMID 26638075]; RRN3 (BioGRID) [PMID 22939629]; S100A2 (BioGRID) [PMID 33961781]; SENP3 (BioGRID) [PMID 33961781]; SF3B1 (BioGRID) [PMID 26575292]; SIRT7 (BioGRID) [PMID 22586326]; SLX4 (BioGRID) [PMID 37071664]; SMAD3 (BioGRID) [PMID 21965288]; SMARCA4 (BioGRID) [PMID 17599918]; SMARCB1 (IntAct) [PMID 30108113]; SMC1A (BioGRID) [PMID 31010829].
RBM15 interacts with SMC3 (BioGRID) [PMID 31010829]; SNRNP40 (BioGRID) [PMID 37689310]; SNRNP70 (BioGRID) [PMID 29802200]; SNRPA (BioGRID) [PMID 35271311]; SNW1 (IntAct/BioGRID) [PMID 20467437]; SNX27 (BioGRID) [PMID 34315543]; SOS2 (BioGRID) [PMID 32203420]; SOX2 (IntAct/BioGRID) [PMID 23667531]; SPICE1 (IntAct/BioGRID) [PMID 26638075]; SRF (BioGRID) [PMID 14565952, 15610731, 17599918, 21965288]; SRP14 (BioGRID) [PMID 33961781]; SRPK2 (IntAct/BioGRID) [PMID 23602568, 26167880]; SSRP1 (BioGRID) [PMID 18036521, 35271311]; STAG2 (BioGRID) [PMID 31010829]; STAU1 (BioGRID) [PMID 30948266]; SUPT16H (BioGRID) [PMID 18036521]; TBX5 (BioGRID) [PMID 35182466]; TCTN1 (BioGRID) [PMID 26638075]; THTPA (BioGRID) [PMID 33961781]; TMPRSS11B (BioGRID) [PMID 34709727]; TMPRSS2 (BioGRID) [PMID 34709727]; TMPRSS4 (BioGRID) [PMID 34709727]; TNIP2 (BioGRID) [PMID 27609421]; TOP1 (BioGRID) [PMID 35271311]; TOP3B (BioGRID) [PMID 34709727].
RBM15 interacts with TOR1AIP2 (IntAct/BioGRID) [PMID 28514442, 33961781]; TP53 (BioGRID) [PMID 32807901]; TPM1 (BioGRID) [PMID 22939629]; TRIM25 (BioGRID) [PMID 29117863]; TRIM54 (BioGRID) [PMID 31391242]; TRIM67 (BioGRID) [PMID 36215168]; TSPYL2 (IntAct/BioGRID) [PMID 32296183]; UBE2O (BioGRID) [PMID 36273042]; UBE3C (BioGRID) [PMID 22939629]; UFL1 (BioGRID) [PMID 32807901]; USP10 (BioGRID) [PMID 37199168]; USP7 (BioGRID) [PMID 36243803]; VASP (BioGRID) [PMID 34079125]; VAV3 (BioGRID) [PMID 32203420]; VCL (BioGRID) [PMID 34079125]; VIRMA (BioGRID) [PMID 29507755]; WAPL (BioGRID) [PMID 31010829]; WDR5 (BioGRID) [PMID 33022573]; WIF1 (BioGRID) [PMID 33961781]; WTAP (IntAct/BioGRID) [PMID 29507755]; XPO1 (BioGRID) [PMID 26673895]; YES1 (IntAct) [PMID 35044719]; YWHAE (BioGRID) [PMID 35271311]; YWHAG (IntAct/BioGRID) [PMID 36931259]; YWHAH (IntAct/BioGRID) [PMID 36931259].
RBM15 interacts with YWHAZ (BioGRID) [PMID 35271311]; ZC3H18 (IntAct/BioGRID) [PMID 28514442, 29298432, 33961781]; ZRANB1 (BioGRID) [PMID 35944360]; ZYX (BioGRID) [PMID 34079125].
RBM15 is in a complex with ACIN1 (CORUM) [PMID 12226669]; ALYREF (CORUM) [PMID 12226669]; AQR (CORUM) [PMID 12226669]; BCAS2 (CORUM) [PMID 12226669]; BUD13 (CORUM) [PMID 12226669]; BUD31 (CORUM) [PMID 12226669]; CACTIN (CORUM) [PMID 12226669]; CD2BP2 (CORUM) [PMID 12226669]; CDC40 (CORUM) [PMID 12226669]; CDC5L (CORUM) [PMID 12226669]; CDK12 (CORUM) [PMID 12226669]; CFAP20 (CORUM) [PMID 12226669]; CIRBP (CORUM) [PMID 12226669]; CPSF6 (CORUM) [PMID 12226669]; CRNKL1 (CORUM) [PMID 12226669]; CTNNBL1 (CORUM) [PMID 12226669]; CWC15 (CORUM) [PMID 12226669]; CWC22 (CORUM) [PMID 12226669]; DDX17 (CORUM) [PMID 12226669]; DDX23 (CORUM) [PMID 12226669]; DDX39B (CORUM) [PMID 12226669]; DDX3X (CORUM) [PMID 12226669]; DDX41 (CORUM) [PMID 12226669]; DDX46 (CORUM) [PMID 12226669]; DDX5 (CORUM) [PMID 12226669].
RBM15 is in a complex with DHX15 (CORUM) [PMID 12226669]; DHX16 (CORUM) [PMID 12226669]; DHX38 (CORUM) [PMID 12226669]; DHX8 (CORUM) [PMID 12226669]; DHX9 (CORUM) [PMID 12226669]; DNAJC8 (CORUM) [PMID 12226669]; EFTUD2 (CORUM) [PMID 12226669]; EIF4A3 (CORUM) [PMID 12226669]; ESS2 (CORUM) [PMID 12226669]; HTATSF1 (CORUM) [PMID 12226669]; IGF2BP3 (CORUM) [PMID 12226669]; IK (CORUM) [PMID 12226669]; ISY1 (CORUM) [PMID 12226669]; LSM2 (CORUM) [PMID 12226669]; LSM3 (CORUM) [PMID 12226669]; LSM4 (CORUM) [PMID 12226669]; LSM6 (CORUM) [PMID 12226669]; LSM7 (CORUM) [PMID 12226669]; LUC7L3 (CORUM) [PMID 12226669]; MAGOH (CORUM) [PMID 12226669]; MFAP1 (CORUM) [PMID 12226669]; MOV10 (CORUM) [PMID 12226669]; MTREX (CORUM) [PMID 12226669]; NCBP1 (CORUM) [PMID 12226669]; NCBP2 (CORUM) [PMID 12226669].
RBM15 is in a complex with NUDT21 (CORUM) [PMID 12226669]; PABPC1 (CORUM) [PMID 12226669]; PAXBP1 (CORUM) [PMID 12226669]; PLRG1 (CORUM) [PMID 12226669]; PPIE (CORUM) [PMID 12226669]; PPIH (CORUM) [PMID 12226669]; PPIL1 (CORUM) [PMID 12226669]; PPIL2 (CORUM) [PMID 12226669]; PPIL3 (CORUM) [PMID 12226669]; PPM1G (CORUM) [PMID 12226669]; PPWD1 (CORUM) [PMID 12226669]; PRP4K (CORUM) [PMID 12226669]; PRPF18 (CORUM) [PMID 12226669]; PRPF19 (CORUM) [PMID 12226669]; PRPF3 (CORUM) [PMID 12226669]; PRPF31 (CORUM) [PMID 12226669]; PRPF4 (CORUM) [PMID 12226669]; PRPF40A (CORUM) [PMID 12226669]; PRPF6 (CORUM) [PMID 12226669]; PRPF8 (CORUM) [PMID 12226669]; PUF60 (CORUM) [PMID 12226669]; RBM17 (CORUM) [PMID 12226669]; RBM22 (CORUM) [PMID 12226669]; RBM25 (CORUM) [PMID 12226669]; RBM39 (CORUM) [PMID 12226669].
RBM15 is in a complex with RBM8A (CORUM) [PMID 12226669]; RNPS1 (CORUM) [PMID 12226669]; SART1 (CORUM) [PMID 12226669]; SF1 (CORUM) [PMID 12226669]; SF3A1 (CORUM) [PMID 12226669]; SF3A2 (CORUM) [PMID 12226669]; SF3A3 (CORUM) [PMID 12226669]; SF3B1 (CORUM) [PMID 12226669]; SF3B2 (CORUM) [PMID 12226669]; SF3B3 (CORUM) [PMID 12226669]; SF3B4 (CORUM) [PMID 12226669]; SF3B6 (CORUM) [PMID 12226669]; SLU7 (CORUM) [PMID 12226669]; SMNDC1 (CORUM) [PMID 12226669]; SMU1 (CORUM) [PMID 12226669]; SNRNP200 (CORUM) [PMID 12226669]; SNRNP27 (CORUM) [PMID 12226669]; SNRNP40 (CORUM) [PMID 12226669]; SNRNP70 (CORUM) [PMID 12226669]; SNRPA (CORUM) [PMID 12226669]; SNRPA1 (CORUM) [PMID 12226669]; SNRPB (CORUM) [PMID 12226669]; SNRPB2 (CORUM) [PMID 12226669]; SNRPC (CORUM) [PMID 12226669]; SNRPD1 (CORUM) [PMID 12226669].
RBM15 is in a complex with SNRPD2 (CORUM) [PMID 12226669]; SNRPD3 (CORUM) [PMID 12226669]; SNRPE (CORUM) [PMID 12226669]; SNRPF (CORUM) [PMID 12226669]; SNRPG (CORUM) [PMID 12226669]; SNU13 (CORUM) [PMID 12226669]; SNW1 (CORUM) [PMID 12226669]; SPEN (CORUM) [PMID 12226669]; SRRM1 (CORUM) [PMID 12226669]; SRRM2 (CORUM) [PMID 12226669]; SRRT (CORUM) [PMID 12226669]; SRSF1 (CORUM) [PMID 12226669]; SRSF11 (CORUM) [PMID 12226669]; SRSF2 (CORUM) [PMID 12226669]; SRSF3 (CORUM) [PMID 12226669]; SRSF4 (CORUM) [PMID 12226669]; SRSF5 (CORUM) [PMID 12226669]; SRSF6 (CORUM) [PMID 12226669]; SRSF7 (CORUM) [PMID 12226669]; SRSF9 (CORUM) [PMID 12226669]; SYF2 (CORUM) [PMID 12226669]; TCERG1 (CORUM) [PMID 12226669]; TFIP11 (CORUM) [PMID 12226669]; THOC1 (CORUM) [PMID 12226669]; THOC2 (CORUM) [PMID 12226669].
RBM15 is in a complex with THOC3 (CORUM) [PMID 12226669]; THOC5 (CORUM) [PMID 12226669]; THOC6 (CORUM) [PMID 12226669]; THOC7 (CORUM) [PMID 12226669]; TRA2B (CORUM) [PMID 12226669]; TRIR (CORUM) [PMID 12226669]; TXNL4A (CORUM) [PMID 12226669]; U2AF1 (CORUM) [PMID 12226669]; U2AF2 (CORUM) [PMID 12226669]; U2SURP (CORUM) [PMID 12226669]; USP39 (CORUM) [PMID 12226669]; VIRMA (CORUM) [PMID 12226669]; WBP11 (CORUM) [PMID 12226669]; WTAP (CORUM) [PMID 12226669]; XAB2 (CORUM) [PMID 12226669]; ZNF207 (CORUM) [PMID 12226669].